Organism: Mus musculus
Source: Alliance of Genome Resources curated wild-type expression
Aspect: anatomical structure

Genes expressed here (13):
- Ccn1 (cellular communication network factor 1): (TS21, RNA in situ) PMID:1419914
- Cdon (cell adhesion associated, oncogene regulated): (TS21, knock-in reporter) PMID:36265686
- Col2a1 (collagen, type II, alpha 1): (TS21, RNA in situ) PMID:23633963
- Cyp26b1 (cytochrome P450, family 26, subfamily b, polypeptide 1): (TS21, RNA in situ) PMID:25861444
- Ihh (Indian hedgehog): (TS21, RNA in situ) PMID:10208739; (TS21, RNA in situ) PMID:11118883
- Irx1 (Iroquois homeobox 1): (TS21, RNA in situ) PMID:11520674
- Irx2 (Iroquois homeobox 2): (TS21, RNA in situ) PMID:11520674
- Nfatc1 (nuclear factor of activated T cells, cytoplasmic, calcineurin dependent 1): (TS21, RNA in situ) PMID:31591237
- Ptch1 (patched 1): (TS21, RNA in situ) PMID:11118883; (TS21, RNA in situ) PMID:9152005
- Smad1 (SMAD family member 1): (TS21, immunohistochemistry) PMID:33217406
- Smad5 (SMAD family member 5): (TS21, immunohistochemistry) PMID:33217406
- Sox9 (SRY (sex determining region Y)-box 9): (TS21, RNA in situ) PMID:19422820
- Trps1 (transcriptional repressor GATA binding 1): (TS21, RNA in situ) PMID:18054290

Further genes annotated to more specific terms (13):
Cnmd, Ets2, Extl1, Gli1, Gli2, Gli3, Igf1r, Igf2, Igfbp5, Papss2, Rara, Ror2, Tsc22d1

Structure: hindlimb digit pre-cartilage condensation
Identifier: EMAPA:32938
Parent terms: is a foot pre-cartilage condensation; part of hindlimb digit mesenchyme
Child terms with annotated genes: hindlimb phalanx pre-cartilage condensation (14); metatarsus pre-cartilage condensation (11)
